Organism: Mus musculus
Source: DIANA-TarBase v9

Targets supported by HITS-CLIP (19):
Akr1a1, Tlr13, Huwe1, Ube2r2, Akna, Polr3e, Zfp292, Ptbp2, Ndufs4, Top2b, Arhgap12, Ewsr1, Sdcbp, Capzb, Nap1l1, Smap1, Sar1b, Slc48a1, Edc4

microRNA: mmu-miR-7035-3p
